# mir-297

Organism: Mus musculus
Source: miEAA, miRBase Family precursor

microRNAs (6):
mmu-mir-297a-2, mmu-mir-297a-4, mmu-mir-297a-3, mmu-mir-297a-1, mmu-mir-297c, mmu-mir-297b
